positive regulation of mesodermal cell differentiation
Sus scrofa, Gene Ontology annotations

Any process that activates or increases the frequency, rate or extent of mesodermal cell differentiation.

Identifier: GO:1905772
Synonyms: positive regulation of mesoderm cell differentiation; up regulation of mesoderm cell differentiation; up regulation of mesodermal cell differentiation; up-regulation of mesoderm cell differentiation; up-regulation of mesodermal cell differentiation; upregulation of mesoderm cell differentiation
Parent terms: is a positive regulation of cell differentiation; is a regulation of mesodermal cell differentiation
Regulates: positively regulates mesodermal cell differentiation
Child terms with annotated genes: positive regulation of mesodermal cell fate specification (1)
Aspect: biological process
Evidence codes: IEA electronic annotation

Genes annotated directly (1):
- GJA1 (gap junction protein alpha 1): involved in, IEA

Further genes annotated to more specific terms (1):
WNT3A
